HELLS (Homo sapiens): relations recorded in curated interaction databases

HELLS interacts with ACLY (BioGRID) [PMID 31417184]; ANKRD50 (BioGRID) [PMID 33961781]; APEX1 (BioGRID) [PMID 28986522, 34079125]; APP (BioGRID) [PMID 21832049]; ARL16 (BioGRID) [PMID 35844135]; ARL4D (BioGRID) [PMID 35844135]; BRD3 (BioGRID) [PMID 30554943]; BRD4 (BioGRID) [PMID 32416067]; C3AR1 (IntAct/BioGRID) [PMID 28514442, 33961781]; CASP6 (IntAct) [PMID 32814053]; CBX3 (BioGRID) [PMID 34079125]; CBX4 (IntAct/BioGRID) [PMID 26496610]; CCDC8 (BioGRID) [PMID 24711643]; CCK (IntAct) [PMID 32814053]; CCNF (BioGRID) [PMID 33729478]; CCT8L2 (BioGRID) [PMID 33961781]; CD79B (IntAct/BioGRID) [PMID 28514442]; CDC14B (IntAct/BioGRID) [PMID 27880917]; CDC5L (IntAct/BioGRID) [PMID 20467437]; CENPA (BioGRID) [PMID 34079125]; CFTR (IntAct) [PMID 36012204]; CHD4 (BioGRID) [PMID 28977666]; CHODL (BioGRID) [PMID 33961781]; CIAO1 (IntAct) [PMID 17353931]; CMKLR1 (BioGRID) [PMID 33961781].
HELLS interacts with COIL (BioGRID) [PMID 34079125]; CUL3 (BioGRID) [PMID 35563538]; CUL4A (BioGRID) [PMID 33288900]; CUL4B (BioGRID) [PMID 33288900]; CYB5B (BioGRID) [PMID 33961781]; DCAF8 (BioGRID) [PMID 33288900]; DDB1 (BioGRID) [PMID 33288900]; DDX23 (BioGRID) [PMID 34079125]; DNAJC17 (BioGRID) [PMID 33957083]; DNAJC8 (BioGRID) [PMID 33957083]; DNAJC9 (BioGRID) [PMID 33957083]; DNMT1 (BioGRID) [PMID 17967891]; DNMT3B (BioGRID) [PMID 17967891]; DPM2 (BioGRID) [PMID 33961781]; E2F3 (IntAct/BioGRID) [PMID 22157815]; EEF1AKMT3 (BioGRID) [PMID 33961781]; EFTUD2 (BioGRID) [PMID 28515276]; EGFR (BioGRID) [PMID 24797263]; EIF4A1 (BioGRID) [PMID 31417184]; EMC2 (IntAct/BioGRID) [PMID 26496610]; EP300 (BioGRID) [PMID 33742100]; ERCC6 (BioGRID) [PMID 33288900]; EZH2 (BioGRID) [PMID 27634302]; F9 (IntAct/BioGRID) [PMID 28514442, 33961781]; FAM120A (BioGRID) [PMID 31417184].
HELLS interacts with FBL (IntAct/BioGRID) [PMID 29568061]; FBXO32 (BioGRID) [PMID 33462405]; FBXW7 (BioGRID) [PMID 33658012]; FGG (IntAct) [PMID 22665516]; FLT3 (IntAct/BioGRID) [PMID 35384245]; FOXA3 (IntAct/BioGRID) [PMID 25609649]; FOXE1 (IntAct/BioGRID) [PMID 25609649]; FOXG1 (IntAct/BioGRID) [PMID 25609649]; FOXL1 (IntAct/BioGRID) [PMID 25609649]; FOXQ1 (IntAct/BioGRID) [PMID 25609649]; FURIN (BioGRID) [PMID 33961781]; FZR1 (BioGRID) [PMID 33306668]; GCN1 (BioGRID) [PMID 26344197]; GPR182 (BioGRID) [PMID 33961781]; GTSF1L (IntAct/BioGRID) [PMID 32296183]; GYPA (BioGRID) [PMID 33961781]; H1-1 (BioGRID) [PMID 33288900]; H1-10 (BioGRID) [PMID 33288900]; H1-2 (BioGRID) [PMID 33288900]; H1-3 (BioGRID) [PMID 33288900]; H1-4 (BioGRID) [PMID 33288900]; H1-5 (BioGRID) [PMID 33288900]; H2BC10 (IntAct/BioGRID) [PMID 25281560, 34079125]; H2BC4 (IntAct/BioGRID) [PMID 25281560, 34079125]; H2BC6 (IntAct/BioGRID) [PMID 25281560, 34079125].
HELLS interacts with H2BC7 (IntAct/BioGRID) [PMID 25281560, 34079125]; H2BC8 (IntAct/BioGRID) [PMID 25281560, 34079125]; H3-3A (BioGRID) [PMID 36089195]; H3-3B (BioGRID) [PMID 36089195]; H3C1 (IntAct/BioGRID) [PMID 29568061, 34079125, 36089195]; H3C10 (IntAct/BioGRID) [PMID 29568061, 34079125, 36089195]; H3C11 (IntAct/BioGRID) [PMID 29568061, 34079125, 36089195]; H3C12 (IntAct/BioGRID) [PMID 29568061, 34079125, 36089195]; H3C2 (IntAct/BioGRID) [PMID 29568061, 34079125, 36089195]; H3C3 (IntAct/BioGRID) [PMID 29568061, 34079125, 36089195]; H3C4 (IntAct/BioGRID) [PMID 29568061, 34079125, 36089195]; H3C6 (IntAct/BioGRID) [PMID 29568061, 34079125, 36089195]; H3C7 (IntAct/BioGRID) [PMID 29568061, 34079125, 36089195]; H3C8 (IntAct/BioGRID) [PMID 29568061, 34079125, 36089195]; H4C1 (BioGRID) [PMID 30804502]; H4C11 (BioGRID) [PMID 30804502]; H4C12 (BioGRID) [PMID 30804502]; H4C13 (BioGRID) [PMID 30804502]; H4C14 (BioGRID) [PMID 30804502]; H4C15 (BioGRID) [PMID 30804502]; H4C16 (BioGRID) [PMID 30804502]; H4C2 (BioGRID) [PMID 30804502]; H4C3 (BioGRID) [PMID 30804502]; H4C4 (BioGRID) [PMID 30804502]; H4C5 (BioGRID) [PMID 30804502].
HELLS interacts with H4C6 (BioGRID) [PMID 30804502]; H4C8 (BioGRID) [PMID 30804502]; H4C9 (BioGRID) [PMID 30804502]; HAT1 (BioGRID) [PMID 31417184]; HCST (BioGRID) [PMID 33961781]; HDAC1 (BioGRID) [PMID 17967891, 19561196]; HDAC2 (BioGRID) [PMID 17967891, 19561196, 30737378]; HNRNPCL2 (BioGRID) [PMID 33961781]; HSPA5 (IntAct/BioGRID) [PMID 26496610]; KIF14 (BioGRID) [PMID 31586073]; LAMP2 (IntAct/BioGRID) [PMID 28514442, 32814053, 33961781]; LDLRAD1 (BioGRID) [PMID 33961781]; LHX2 (IntAct/BioGRID) [PMID 35140242]; LMBR1L (BioGRID) [PMID 31073040]; LMNA (BioGRID) [PMID 34079125]; LMNB1 (BioGRID) [PMID 34079125]; LRRK2 (IntAct) [PMID 24725412, 31046837]; LYPD3 (IntAct/BioGRID) [PMID 26186194, 28514442, 33961781]; MACROH2A1 (BioGRID) [PMID 31417184]; MAD2L2 (BioGRID) [PMID 30154076]; MAGEA6 (IntAct) [PMID 17353931]; MAGEA8 (BioGRID) [PMID 33961781]; MAGEA9 (BioGRID) [PMID 33961781]; MAGEA9B (BioGRID) [PMID 33961781]; MEOX2 (BioGRID) [PMID 32296183].
HELLS interacts with MIB1 (BioGRID) [PMID 31462741]; MYC (IntAct/BioGRID) [PMID 17314511, 17353931, 30415952]; MYSM1 (BioGRID) [PMID 32466590]; NAA40 (BioGRID) [PMID 33916271]; NEDD1 (IntAct/BioGRID) [PMID 26496610]; NR3C1 (BioGRID) [PMID 31182584]; NTRK1 (BioGRID) [PMID 25921289]; NUMA1 (BioGRID) [PMID 35271311]; NXPE2 (BioGRID) [PMID 33961781]; P2RY6 (IntAct/BioGRID) [PMID 30833792]; PARP1 (BioGRID) [PMID 31417184, 34079125, 35013556]; PDGFRB (IntAct/BioGRID) [PMID 28514442]; PDIA6 (IntAct) [PMID 22665516]; PKM (BioGRID) [PMID 31594538]; PLEKHA4 (BioGRID) [PMID 31091453]; PML (BioGRID) [PMID 34795231]; POLR1G (BioGRID) [PMID 34079125]; PRKDC (BioGRID) [PMID 31417184]; PRKN (BioGRID) [PMID 35509820]; PRPF40A (IntAct) [PMID 32814053]; PVR (IntAct/BioGRID) [PMID 28514442]; QKI (BioGRID) [PMID 33961781]; RABGAP1L (BioGRID) [PMID 35320721]; RAN (IntAct) [PMID 32814053]; RBX1 (BioGRID) [PMID 33288900].
HELLS interacts with RCBTB2 (IntAct/BioGRID) [PMID 28514442]; RHOF (BioGRID) [PMID 31871319]; RIGI (BioGRID) [PMID 32513696]; RIPK4 (BioGRID) [PMID 26972000]; RPAP2 (BioGRID) [PMID 17643375]; RPAP3 (BioGRID) [PMID 17643375]; RPL31 (BioGRID) [PMID 34079125]; S100A2 (BioGRID) [PMID 33961781]; S100P (BioGRID) [PMID 33961781]; SEMA4C (BioGRID) [PMID 33961781]; SERTAD2 (IntAct/BioGRID) [PMID 32296183]; SLC25A1 (BioGRID) [PMID 27684187]; SLC39A9 (IntAct/BioGRID) [PMID 28514442, 33961781]; SMARCAD1 (BioGRID) [PMID 21549307]; SMC3 (BioGRID) [PMID 31010829]; SNW1 (IntAct/BioGRID) [PMID 20467437]; STAU1 (BioGRID) [PMID 30948266, 36232890]; STIP1 (BioGRID) [PMID 33239621]; SV2A (BioGRID) [PMID 33961781]; TAX1BP1 (BioGRID) [PMID 33545068]; TEAD2 (IntAct/BioGRID) [PMID 25609649]; TEKT2 (BioGRID) [PMID 26186194]; TERF2IP (BioGRID) [PMID 34079125]; TIPARP (BioGRID) [PMID 35439318]; TMEM150A (IntAct/BioGRID) [PMID 26186194, 28514442].
HELLS interacts with TMEM171 (IntAct/BioGRID) [PMID 26186194, 28514442]; TP53 (BioGRID) [PMID 31594538]; TPX2 (BioGRID) [PMID 33961781]; TRIM25 (BioGRID) [PMID 29117863]; TRIM67 (BioGRID) [PMID 36215168]; UBA1 (BioGRID) [PMID 31417184]; UBA6 (BioGRID) [PMID 31417184]; UBE2K (BioGRID) [PMID 31417184]; UBE2L3 (BioGRID) [PMID 31417184]; UBE2N (BioGRID) [PMID 31417184]; UBXN6 (BioGRID) [PMID 33961781]; UCHL3 (BioGRID) [PMID 31417184]; UGGT2 (BioGRID) [PMID 33961781]; UHRF1 (BioGRID) [PMID 33170271]; USP47 (IntAct/BioGRID) [PMID 28514442]; USP53 (BioGRID) [PMID 35654790]; VAPA (IntAct/BioGRID) [PMID 26496610]; VCP (BioGRID) [PMID 23383273]; VPS33B (BioGRID) [PMID 29778605]; WDR5 (BioGRID) [PMID 26344197]; WDR76 (IntAct/BioGRID) [PMID 25817432, 28514442, 31353912, 33288900, 33961781, 37689310]; XRCC6 (BioGRID) [PMID 33288900]; ZNF330 (BioGRID) [PMID 34079125]; ZRANB1 (BioGRID) [PMID 35944360].